Organism: Homo sapiens
Source: Enrichr library PanglaoDB Augmented 2021
Set type: marker genes of a cell type
Resource: https://panglaodb.se/

Genes (147):
- ADGRL2 (adhesion G protein-coupled receptor L2)
- AGT (angiotensinogen)
- ANGPTL2 (angiopoietin like 2)
- ANK2 (ankyrin 2)
- ANXA4 (annexin A4)
- APLNR (apelin receptor)
- APOE (apolipoprotein E)
- AQP4 (aquaporin 4)
- ATG4B (autophagy related 4B cysteine peptidase)
- ATP1A2 (ATPase Na+/K+ transporting subunit alpha 2)
- BGN (biglycan)
- BOC (BOC cell adhesion associated, oncogene regulated)
- BRINP1 (BMP/retinoic acid inducible neural specific 1)
- C1QTNF5 (C1q and TNF related 5)
- CA2 (carbonic anhydrase 2)
- CACNA2D1 (calcium voltage-gated channel auxiliary subunit alpha2delta 1)
- CADM3 (cell adhesion molecule 3)
- CD44 (CD44 molecule (IN blood group))
- CDH11 (cadherin 11)
- CLU (clusterin)
- CNR2 (cannabinoid receptor 2)
- COL11A1 (collagen type XI alpha 1 chain)
- COL16A1 (collagen type XVI alpha 1 chain)
- COL1A1 (collagen type I alpha 1 chain)
- COL1A2 (collagen type I alpha 2 chain)
- COL2A1 (collagen type II alpha 1 chain)
- COL3A1 (collagen type III alpha 1 chain)
- COL4A1 (collagen type IV alpha 1 chain)
- COL4A2 (collagen type IV alpha 2 chain)
- COL5A1 (collagen type V alpha 1 chain)
- COL6A1 (collagen type VI alpha 1 chain)
- COL9A1 (collagen type IX alpha 1 chain)
- CPE (carboxypeptidase E)
- CRB1 (crumbs cell polarity complex component 1)
- CROT (carnitine O-octanoyltransferase)
- CRYAB (crystallin alpha B)
- CRYM (crystallin mu)
- CXCL12 (C-X-C motif chemokine ligand 12)
- DAPL1 (death associated protein like 1)
- DBI (diazepam binding inhibitor, acyl-CoA binding protein)
- DCLK1 (doublecortin like kinase 1)
- DKK3 (dickkopf Wnt signaling pathway inhibitor 3)
- DOK5 (docking protein 5)
- DPYSL3 (dihydropyrimidinase like 3)
- EDIL3 (EGF like and discoidin domains 3)
- EDNRB (endothelin receptor type B)
- EFS (embryonal Fyn-associated substrate)
- FAM107A (family with sequence similarity 107 member A)
- FAM13C (family with sequence similarity 13 member C)
- FBXL7 (F-box and leucine rich repeat protein 7)
- FIBIN (fin bud initiation factor homolog)
- FNDC4 (fibronectin type III domain containing 4)
- FRZB (frizzled related protein)
- FSTL1 (follistatin like 1)
- GJA1 (gap junction protein alpha 1)
- GLUL (glutamate-ammonia ligase)
- GNAI2 (G protein subunit alpha i2)
- GPR37 (G protein-coupled receptor 37)
- GPRC5B (G protein-coupled receptor class C group 5 member B)
- GSTM5 (glutathione S-transferase mu 5)
- GSTT1 (glutathione S-transferase theta 1)
- HEPH (hephaestin)
- HES1 (hes family bHLH transcription factor 1)
- HSPB8 (heat shock protein family B (small) member 8)
- HTRA1 (HtrA serine peptidase 1)
- ID4 (inhibitor of DNA binding 4)
- IGFBP5 (insulin like growth factor binding protein 5)
- IL33 (interleukin 33)
- IL6 (interleukin 6)
- ISLR (immunoglobulin superfamily containing leucine rich repeat)
- ITM2B (integral membrane protein 2B)
- KCNJ10 (potassium inwardly rectifying channel subfamily J member 10)
- KCNJ2 (potassium inwardly rectifying channel subfamily J member 2)
- KDR (kinase insert domain receptor)
- KIT (KIT proto-oncogene, receptor tyrosine kinase)
- LDB2 (LIM domain binding 2)
- LIFR (LIF receptor subunit alpha)
- LMOD1 (leiomodin 1)
- LRP4 (LDL receptor related protein 4)
- MAP6 (microtubule associated protein 6)
- MAPK10 (mitogen-activated protein kinase 10)
- MEGF10 (multiple EGF like domains 10)
- MMP2 (matrix metallopeptidase 2)
- MPDZ (multiple PDZ domain crumbs cell polarity complex component)
- MXRA5 (matrix remodeling associated 5)
- NAV2 (neuron navigator 2)
- NES (nestin)
- NFASC (neurofascin)
- NTM (neurotrimin)
- NTRK2 (neurotrophic receptor tyrosine kinase 2)
- OPCML (opioid binding protein/cell adhesion molecule like)
- PAMR1 (peptidase domain containing associated with muscle regeneration 1)
- PCDH17 (protocadherin 17)
- PCDH18 (protocadherin 18)
- PCDHB4 (protocadherin beta 4)
- PCDHGC3 (protocadherin gamma subfamily C, 3)
- PDGFRA (platelet derived growth factor receptor alpha)
- PDZRN3 (PDZ domain containing ring finger 3)
- PLP1 (proteolipid protein 1)
- PLPP3 (phospholipid phosphatase 3)
- PLPPR4 (phospholipid phosphatase related 4)
- PLSCR4 (phospholipid scramblase 4)
- POSTN (periostin)
- PPP1R3C (protein phosphatase 1 regulatory subunit 3C)
- PRDX6 (peroxiredoxin 6)
- PRICKLE2 (prickle planar cell polarity protein 2)
- PRRX1 (paired related homeobox 1)
- PTN (pleiotrophin)
- PTPN21 (protein tyrosine phosphatase non-receptor type 21)
- PTPRD (protein tyrosine phosphatase receptor type D)
- RASL12 (RAS like family 12)
- RCAN2 (regulator of calcineurin 2)
- RDH10 (retinol dehydrogenase 10)
- RGS7BP (regulator of G protein signaling 7 binding protein)
- RLBP1 (retinaldehyde binding protein 1)
- S100A16 (S100 calcium binding protein A16)
- SCARA3 (scavenger receptor class A member 3)
- SCN4B (sodium voltage-gated channel beta subunit 4)
- SDC3 (syndecan 3)
- SEMA5A (semaphorin 5A)
- SEMA6D (semaphorin 6D)
- SFTPA1 (surfactant protein A1)
- SLC1A3 (solute carrier family 1 member 3)
- SLC38A3 (solute carrier family 38 member 3)
- SLC38A5 (solute carrier family 38 member 5)
- SLC6A1 (solute carrier family 6 member 1)
- SLITRK2 (SLIT and NTRK like family member 2)
- SOX2 (SRY-box transcription factor 2)
- SPARC (secreted protein acidic and cysteine rich)
- SPARCL1 (SPARC like 1)
- SPC25 (SPC25 component of NDC80 kinetochore complex)
- SYNPR (synaptoporin)
- TCEAL7 (transcription elongation factor A like 7)
- TEK (TEK receptor tyrosine kinase)
- THBS2 (thrombospondin 2)
- THY1 (Thy-1 cell surface antigen)
- TIMP3 (TIMP metallopeptidase inhibitor 3)
- TLR2 (toll like receptor 2)
- TMEM178A (transmembrane protein 178A)
- TMEM47 (transmembrane protein 47)
- TRIL (TLR4 interactor with leucine rich repeats)
- TRIM2 (tripartite motif containing 2)
- TSPAN11 (tetraspanin 11)
- VEGFA (vascular endothelial growth factor A)
- VSX2 (visual system homeobox 2)
- ZBED4 (zinc finger BED-type containing 4)
- ZNF423 (zinc finger protein 423)

Set: Müller Cells
